ZDHHC11B
Homo sapiens, miEAA, NPInter mature

microRNAs (11):
hsa-miR-145-3p, hsa-miR-181b-3p, hsa-miR-202-3p, hsa-miR-218-1-3p, hsa-miR-326, hsa-miR-330-3p, hsa-miR-375-3p, hsa-miR-384, hsa-miR-5195-3p, hsa-miR-532-3p, hsa-miR-9-5p
